type 2 galanin receptor binding
Sus scrofa, Gene Ontology annotations

Binding to a type 2 galanin receptor.

Identifier: GO:0031765
Parent terms: is a galanin receptor binding
Aspect: molecular function
Evidence codes: IEA electronic annotation; ISS sequence or structural similarity

Genes annotated directly (1):
- GAL (galanin and GMAP prepropeptide): enables, IEA; ISS
